Organism: Homo sapiens
Source: Gene Ontology annotations
Aspect: biological process
Evidence codes: IDA direct assay; IEA electronic annotation; ISS sequence or structural similarity

Genes annotated directly (3):
- ARL8B (ARF like GTPase 8B): involved in, IDA (part of early endosome to Golgi transport) PMID:36282215
- RAB5A (RAB5A, member RAS oncogene family): involved in, IDA PMID:37267905
- NRP1 (neuropilin 1): involved in, IEA; ISS PMID:23639442

GO term: protein localization to early endosome
A process in which a protein is transported to, or maintained in, a location within an early endosome.
Identifier: GO:1902946
Synonyms: protein localisation in early endosome; protein localisation to early endosome; protein localization in early endosome
Parent terms: is a protein localization to endosome
